DNMT1 (DNA methyltransferase 1)
Homo sapiens, TransmiR v3, ChIP-seq

Level 1: binding at a predicted promoter (15):
hsa-mir-10396a, hsa-mir-12136, hsa-mir-1302-10, hsa-mir-1302-3, hsa-mir-2467, hsa-mir-3648-2, hsa-mir-4440, hsa-mir-4441, hsa-mir-4477a, hsa-mir-4503, hsa-mir-4793, hsa-mir-6800, hsa-mir-6859-2, hsa-mir-7-3, hsa-mir-8078

Level 2: binding at a promoter supported by high-throughput data (5):
hsa-mir-6866 hsa-mir-642a hsa-mir-6859-3 hsa-mir-5001 hsa-mir-4485
